nucleotidyltransferase activity
Candidozyma auris, Gene Ontology annotations

Catalysis of the transfer of a nucleotidyl group from one compound (donor) to another (acceptor).

Identifier: GO:0016779
Parent terms: is a transferase activity, transferring phosphorus-containing groups
Child terms with annotated genes: DNA polymerase activity (13); adenylyltransferase activity (4); guanylyltransferase activity (2); uridylyltransferase activity (1); RNA polymerase activity (46)
Aspect: molecular function
Evidence codes: IEA electronic annotation

Genes annotated directly: enables, IEA (14):
B9J08_001453 B9J08_002039 B9J08_002044 B9J08_004523 B9J08_005319 CJI97_000261 CJI97_001149 CJI97_002180 CJI97_002223 CJI97_002235 CJI97_004444 CJI97_004929 CJI97_005245 CJI97_005403

Further genes annotated to more specific terms (65):
CJI97_001267, B9J08_001134, CJI97_001472, CJI97_005093, B9J08_004381, CJI97_000945, CJI97_001350, RPB2, B9J08_005038, CJI97_004141, CJI97_003531, B9J08_004073, B9J08_003780, CJI97_005194, B9J08_004325, CJI97_001109, CJI97_003227, B9J08_004222, CJI97_002486, CJI97_003203, B9J08_003131, B9J08_003425, CJI97_002355, B9J08_003940, B9J08_001337,
CJI97_002145, B9J08_002787, CJI97_004388, CJI97_005474, B9J08_001429, B9J08_005010, CJI97_001067, CJI97_002136, B9J08_001979, CJI97_002932, CJI97_002329, CJI97_001027, B9J08_004169, CJI97_003852, CJI97_001895, CJI97_000166, B9J08_000215, CJI97_004652, CJI97_004082, CJI97_004363, CJI97_004773, B9J08_000192, B9J08_001495, CJI97_004287, CJI97_005122,
CJI97_003739, CJI97_001323, CJI97_000722, CJI97_003317, CJI97_001174, B9J08_005110, RPB1, B9J08_004679, CJI97_002842, CJI97_000194, CJI97_001065, CJI97_001572, CJI97_002753, CJI97_005597, CJI97_004578
